sodium channel activity
Arabidopsis thaliana, Gene Ontology annotations

Enables the energy-independent facilitated diffusion of a sodium ion through a transmembrane aqueous pore or channel.

Identifier: GO:0005272
Parent terms: is a monoatomic cation channel activity; is a sodium ion transmembrane transporter activity
Aspect: molecular function
Evidence codes: IDA direct assay

Genes annotated directly (1):
- GLR1.1 (glutamate receptor 1.1): enables, IDA PMID:18625242
